Gene list: PMC7032569-LSA-2019-00565 TableS6.xlsx-Sheet1-Supplemental Table S6 Hallmark Gene Set Analysis For Up-Regulated Proteins In Hypoxia Cystamine Condition Compared To Hypoxia
Species: Homo sapiens
Database: Enrichr library Rummagene signatures
Study: PMC7032569
Set type: gene sets mined from supplementary tables of open-access papers
Resource: https://rummagene.com/

Labelled up (56):
AKAP13, ALDH1A3, ANLN, ARHGEF2, ATP6V1D, CDC42, CDC5L, CDR2, CHMP1A, CREBBP, CYB5B, DLD, DNM1L, ERGIC3, EWSR1, FDXR, GALNT1, H1-0, HEBP1, HMMR, IDH3G, KIF1B, KIF5C, LYN, NBN,
NDUFS4, NUDT21, NUDT4, NUMA1, PC, PDS5B, PHB1, PLAUR, PML, PPAN, PPAN-P2RY11, PREP, PXN, RAB5A, RAB9A, RPL22, SERPINA3, SERPINC1, SLC1A5, SLC25A3, SLC25A4, SLC30A1, SNRPD3, SRM, SRSF3,
SUCLA2, TACC3, TCEA1, TMED10, TPD52, UQCRC1
